Organism: Homo sapiens
Source: Harmonizome dataset Pathway Commons Protein-Protein Interactions
Set type: interacting protein
Association: protein-protein associations from low-throughput or high-throughput protein-protein interaction data
Measurement: association by data aggregation

Genes (1072):
EEF1A2, MAP4K4, NIPSNAP2, CANX, ARRB1, SSR4, EIF3A, DNAJA3, SNRNP27, ZCCHC8, PGD, UHRF1, CNBP, LIN7A, SEC31A, EXOSC4, KRT3, MTHFD1L, LIN28B, RAB11FIP5, PURA, PKP1, MCM5, SKIL, YBX1,
STRAP, XRCC5, PTBP3, THOC6, DECR2, SYNCRIP, SNRPA, MOGS, KRT6A, TFPI, SRSF11, CCDC59, SMARCB1, LIN7C, LSM14A, HNRNPAB, H1-3, THUMPD1, MTHFD1, MAN1B1, SART1, CNP, SMC1A, DOK1, GTF2E1,
FASTKD2, XAB2, RPL3, SERPINH1, IGF2BP2, DHX9, SRSF7, TFG, DDX55, TSR2, RPS26, TXN, FAU, MAP4, LSG1, SUPT5H, ATP6V1G2, IARS1, DHX15, PATZ1, ATG16L1, DDX3Y, HSPB1, KRT6B, RPL13A,
YTHDF1, PCBP1, KRT24, CELF1, DTYMK, HMGB1, SMURF2, RPL35A, GRSF1, DCAF7, GTPBP4, SDAD1, RBMXL2, RPL36A, UBC, PABPC4, HSDL2, RUVBL1, RPP30, SF3A3, RXRB, PABPC1, NME4, CSTF1, AHCY,
DHX37, PRPF19, FTO, HNRNPLL, RCC1, AGO3, RANBP2, EEF1B2, LUC7L3, HTATSF1, LUC7L, RAD21, ANKFY1, NHERF2, TRIM21, KRT75, DDX39B, API5, NOA1, DSG4, RPL28, YWHAE, POLR3C, PPIA, HADHA,
KARS1, MRPS18C, SERBP1, ALKBH5, PRPF8, UBAP2L, KCTD12, FUBP1, EIF4G1, MYBBP1A, STK38, POLR2E, RPS25, RPTN, SERPINA12, RECQL, SYMPK, ZRANB2, MICU1, LDHA, CCDC88C, NUDT16, LSM4, QKI, UPF1,
GUCY2F, IPO8, SLC25A3, CAMK2G, RPS3A, TRMT2A, HNRNPH2, EPB41L2, RPL12, KRT80, ARHGEF7, WDR5, NOC3L, PDIA6, LEMD3, SDHA, DBR1, POLR1A, RPS2, DHX38, HNRNPH3, DHX36, RPS7, LAD1, TAB1,
TUBB6, DOCK9, SRSF3, TSR1, ALDH3A2, HSPA7, CAD, UNC80, ZC3HAV1, IK, KRT5, RBM22, PRKDC, VAV2, ZNF638, ACAT1, TUBB2A, GAPDH, RBM39, MAPK1, KRT77, TMEM214, NOB1, PHB2, TIMM50,
BMI1, RPL26, NSD2, H1-0, PUS1, PTBP1, DECR1, GTF2I, OPA1, POP5, CHD3, STRBP, RPS23, CPSF7, LIG3, HARS2, ESF1, HNRNPK, TBC1D2B, EEF1A1P5, DPY30, WDR62, C1orf116, KIF5B, QARS,
MSI2, LARP4B, KRT33B, SNRPF, CHTOP, RPL8, RPL22, PYGL, DNAJA1, SUB1, SGPL1, MCM4, POLR2B, CCT6A, ENO2, ZC3H4, DLST, DHRS2, MRPS11, JUP, FGFBP1, MPO, PKP3, NME1, NARS1,
RPL13, PCMT1, DDX21, EIF5B, POLR1C, SEC23B, EPB41, HADHB, RBBP4, PHGDH, POLR3D, KIFC1, RIF1, PTPN6, NELFB, HYOU1, HNRNPA0, RFC2, KLF5, CAVIN1, DNAJC9, KRT13, SEPTIN2, POLR2H, POLR1G,
SRPRA, MRPS9, PRRC2C, KEAP1, HPSE, RBM15, MARCKSL1, MTPN, NIPSNAP1, FMR1, PES1, RPL27A, U2SURP, EEF1A1, C19orf53, RTCB, GVINP1, UBA5, SMAD3, RPL15, HNRNPL, SNRPB, YAE1, IMP3, PIP4K2A,
AIMP2, LSM14B, EXOSC3, POLR3A, PRDX3, CSNK2B, MRPS2, SMARCAL1, DARS2, GARS1, PPIG, CCT3, AQR, RPL27, DDX1, RPLP0, MCCC2, TRAP1, PAICS, KYAT3, EIF2S2, TP53, MRPS35, SRSF10, SEC24C,
FIP1L1, KPNA2, LSM3, SRPRB, NOP9, LSM7, AAK1, NOLC1, HSPA8, VIM, COPB1, RPLP1, CHERP, RPL23A, HNRNPDL, RPL26L1, LRRC59, KRT1, G3BP1, KRT2, RFC1, YWHAZ, PTCD1, DDX4, H1-10,
SNRPG, CFAP410, XRN2, NONO, RPL36, SF3A2, CELF2, NOP2, RPL31, PRPF4, ADD1, DIS3L2, NAP1L1, SEPTIN7, SPIN1, H4C6, RPN1, BCL2L2-PABPN1, PCBP2, PEG10, ARHGEF2, PWP1, OTUD4, LRRC47, HNRNPM,
CDC42, RBM10, NMT1, CAMSAP3, CWF19L1, RBM34, RBMX, NAP1L4, GTF2E2, PRPF6, DDX6, SMARCA4, NFATC2IP, TRA2A, ME2, DDX47, RPL11, CCAR1, PECR, MCM3, NEDD4, YARS2, RPS28, MARCKS, TRMT112,
PEBP1, PJA1, PPP1R10, DHX16, FTSJ3, PRDX6, AR, WDR77, STBD1, RPL17, HSPH1, ATP5PO, C10orf90, DSG1, H1-5, KIF2A, WDR6, MPHOSPH10, DUT, PPP1CA, PRPF38B, RBM14, TMEM109, FN1, PRPF3,
NFKB1, HSPA4, HEXIM2, FASN, RPSA, RANBP6, DDX23, RRP1, TFAM, NBR1, RPS5, CDC5L, POP4, RPS11, TUBB, SF3A1, AUH, TJP2, EIF3F, PACS1, CCT2, RPS4Y2, CSNK1A1, EIF3D, NELFA,
SYNE1, CCDC124, NUDT21, NARS2, HSD17B10, PDCD6, MARK2, RPS19, LRCH1, TRA2B, EHHADH, SERPINB3, RAMAC, PAIP2, HACD3, H2AC4, BUD23, PRDX4, EXOSC5, TSLIG2, TOX4, RTRAF, RPS16, RPL18, NCBP1,
TGM1, ATP5F1D, ATP5PB, TRMT61A, PFN1, TCERG1, SPTAN1, MATR3, ALB, CSNK1D, CSDE1, AHSA1, CPSF2, HNRNPD, PNO1, RASAL3, S100A9, THRAP3, HAX1, SNRPB2, MFN2, SF3B2, PNPLA6, POLDIP3, SEC23A,
MOV10, TMC1, CLPB, RPS18, ACTB, EIF3B, EIF3L, KPNB1, LONP1, YTHDF2, PRMT5, NAA38, PKM, RPS9, AHNAK, PNKP, MRPS14, COL17A1, TMEM160, IQGAP1, FARP1, TMPO, SF3B1, ZC2HC1A, EIF3K,
CDK11A, SIK3, CDSN, LSM6, TADA2A, PRPH, H3-3A, TRIM45, RAE1, SMU1, RFC3, PEG3, LUC7L2, BYSL, DNAJC10, PBXIP1, STIP1, RBM19, RPS14, NUP88, CTSA, MDH2, LSM2, YBX3, COLGALT1,
CALR, EIF4H, MRPL40, RPS8, DDX42, ASCC3, POLR3E, SAFB2, UBA52, PUS7, NAT10, EEF1G, CLTCL1, PNN, HSPA6, KRT9, RPL6, SF3B4, SSBP1, ROCK2, RPL30, ACTA2, RPS4Y1, EEF2, RPL5,
GEMIN2, TNRC6B, RPS29, DDB2, TUBB1, TIA1, GPC6, POLRMT, SNRPD1, ITGB4, SND1, HSP90AB1, DDX24, TARS2, RPL34, DDX3X, EIF4A1, CRYBG1, DSP, CTNND1, HS2ST1, YY1, VPS54, SNW1, ZFP91,
EIF3H, ISY1, RAVER1, METTL1, NELFE, ATP5F1A, MRPS12, POP1, WBP4, ILF3, XRCC6, SACK1G, PLEC, EBNA1BP2, CWF19L2, POLR2D, HNRNPU, CPT1A, KRT78, AP2B1, RUVBL2, DDX17, KRT85, LANCL1, SLC1A3,
AAMP, PUS7L, CHCHD1, MGME1, DHX8, DGKA, VARS2, ATAD3A, DBT, QPCTL, HSPA4L, SRSF5, EIF4E, DNAJA2, SEPTIN9, KRT14, RPS27, H2BC13, EPRS1, COBLL1, SRSF6, RPS17, AIFM1, PSIP1, DGAT2L7P,
HNRNPA2B1, BUB3, EPB41L5, SKI, SUPT4H1, TUBB4B, KRT35, HSPE1, IGF2BP3, PRDX2, RIN1, RNASEH1, PLOD3, TRIM29, NSUN2, EIF3G, RPS20, TFB2M, NUSAP1, SF3B3, AP2A1, EEF1E1, EXOSC7, U2AF2, DHX30,
KCNAB2, VSIG8, MRPL11, RPL32, MRPS34, DDX5, MARS1, GRB7, RPL10L, CUL3, USP10, HNRNPF, HSP90B1, LRPPRC, FUBP3, ATP5F1C, AK3, PFN2, RSL1D1, EXOSC6, ABCF1, RPL4, RTCA, HSPD1, DIS3,
CMYA5, HSPA1B, AZGP1, HNRNPUL2, NOP16, MTDH, ILF2, PRDX1, MACC1, SNRPA1, H1-4, SNRPE, TRMT6, RFC4, PDIA3, RPL37, LSM12, WBP2, PSMD12, SCAF11, RPS10, MSH6, HSP90AA2P, SPATA7, TIAL1,
GTPBP1, TUBA1C, MIF, SUPV3L1, SARNP, WRNIP1, SLIRP, RPL23, NUP210, NELFCD, SF3B5, MRM1, SPAG17, RPS6, YTHDF3, P4HB, RPL14, ATXN2L, PPP2R1A, CSTF3, IRS1, ASPH, RANBP17, NXF1, GEMIN5,
ANK2, LYZ, HARS1, AGL, SNRPD3, GRWD1, POLR2C, LDHB, ATG4B, SQOR, SPTBN1, KRT6C, PABPN1, SHMT2, AGO1, SOX15, MRPL48, DDOST, GABARAPL2, KRT16, PRPF31, DYRK1A, BUD31, ERBIN, USP39,
HNRNPH1, MRPS18B, GPI, RPS21, HBD, EFTUD2, AIMP1, TARDBP, EIF3I, TSLIG3A, EIF3E, RPL24, GSTP1, RBM12, ANKRD30B, TBL2, CPSF3, PDF, MARK3, KRT71, ERH, CCT5, KRT10, RPL10A, ZFYVE9,
SRSF1, TOP1, NUFIP2, ATAD3B, RPS15, NPLOC4, EMG1, MSH2, PCID2, SRSF2, CCT4, POLR2A, PRRC2A, GM2A, HNRNPUL1, RBM26, ELAVL1, SRRT, PRKCI, TRIM25, GTF3C3, DAP3, RRP12, SQSTM1, IRGQ,
MRPS7, MCM2, LYAR, POLD3, MPG, NR2C1, PUF60, TAF15, MAP1S, SLC25A12, PLRG1, LARP4, SRSF9, HNRNPC, EIF2AK2, LARS1, GABARAP, ENO1, PHF3, EIF3M, SUN2, HNRNPR, EIF3C, NOC4L, MTREX,
MED1, DARS1, TCP1, FXR1, BPIFC, NRF1, AGO2, PPP1CC, RPL7, APEX1, S100A10, BCLAF1, FEN1, NOP56, CLPX, SRP9, C18orf32, RBM42, SNRPC, PTCD3, TNN, TRMT61B, IMPDH2, TSLIG3B, DRG1,
PRMT1, VCP, RPS13, SLC25A6, CSTA, CLNS1A, IPO5, PDXK, HDLBP, DDX54, NOP53, ATG7, PPIL4, MRPS23, GAR1, HMGB3, PARP1, SNRNP70, DNAH1, LARP1, SCAF4, RPS4X, PLK1, CKAP5, LRRC15,
KRT76, ATIC, MRPS27, ZC3H15, ANXA2, DAZAP1, HEXIM1, PPP3CB, FUS, RBM28, MTCH1, RARS1, TUBA4A, CIRBP, MRPS28, TUFM, KRT82, TUBB4A, DUS3L, EIF2S3, AKAP8, HSD17B4, DDX50, HSP90AA1, H2BC21,
MDM2, ZNF787, RPP38, ACOT9, DDX18, RPS12, ERI1, FLG2, RPS3, CHTF18, ASF1A, RPL21, NUDT1, FLNA, ACLY, HKDC1, GTF2B, RO60, U2AF1, FBL, TTBK2, C1QBP, CPSF1, CKAP4, CCT7,
H1-2, KHSRP, DYNC1LI1, ASF1B, HNRNPA3, SREK1, DDX46, CYB5R4, ARG1, MAP1B, USP9X, ACTBL2, MPP2, TSN, KCNAB1, ALYREF, HSPA1L, RPS15A, KHDRBS1, PHB1, AP2M1, CAPRIN1, EML4, SMAD2, POLD2,
DDX56, NEK9, NPM1, SNRNP200, SMARCC2, TJP1, CTPS1, CRYZ, RPL35, NSRP1, RCBTB1, HSPA9, EED, NUCLEOLIN, DKC1, LSM1, CAPZB, HSPA5, RCN2, TUT4, ASCC2, RPS24, SSB, PATL1, PLOD1,
KRT31, SLC25A5, DNAJB11, G3BP2, ADD3, FHOD1, USP7, RFC5, GUF1, RPL10, POLD1, IGF2BP1, TDRD5, ATP5F1B, SNRPD2, GPKOW, SMAD4, NOP14, RPLP2, NME2, RBM27, CLTC, MRPS31, XRCC1, PRP4K,
SF1, HMGB2, EWSR1, CSTF2, RPL19, RARS2, DPF2, POLR2I, OCIAD2, HNRNPA1, GTPBP10, INTS3, NOM1, CKB, SFPQ, LRIF1, GFAP, RNMT, A1CF, LGALS3BP, EIF2S1, DOK7, CALD1, EXOSC9, TRIM28,
RPL38, ATG3, SRSF4, SMARCC1, HNF4A, RBM4B, SRP14, CPSF6, WWP2, RPL7A, EIF4B, EPB41L1, RBM3, CARM1, ABT1, TGM3, TUBA1A, MYH9, CHD8, IFI16, SPATS2L, FAM120A

Gene list: PSPC1
paraspeckle component 1. This gene encodes a nucleolar protein that localizes to punctate subnuclear structures that occur close to splicing speckles, known as paraspeckles. These paraspeckles are composed of RNA-protein structures that include a non-coding RNA, NEAT1/Men epsilon/beta, and the Drosophila Behavior Human Splicing family of proteins, which include the product of this gene and the P54NRB/NONO and PSF/SFPQ proteins. Paraspeckles may function in the control of gene expression via an RNA nuclear retention mechanism. The protein encoded by this gene is found in paraspeckles in transcriptionally active cells, but it localizes to unique cap structures at the nucleolar periphery when RNA polymerase II transcription is inhibited, or during telophase. Alternative splicing of this gene results in multiple transcript variants. A related pseudogene, which is also located on chromosome 13, has been identified. [provided by RefSeq, Aug 2011] (NCBI Entrez Gene Database, 55269)
Link: http://www.ncbi.nlm.nih.gov/gene/55269
